ZNF490 (zinc finger protein 490)
Homo sapiens, TFLink, small- and large-scale evidence

Targets (370):
ABHD17C, ABLIM2, ACBD6, ACER3, ACLY, ACSM6, ACVR1, ACVR2B, ADAM32, ADAP2, ADGRE1, ADGRV1, AFF1, AGK, ALDH3B1, ALG1, AMBN, ANAPC5, ANKUB1, ANXA2R, AP2B1, AP3D1, APAF1, APOBEC3H, ARF1,
ARHGEF16, ARID1A, ARL6, ARNT, ASB13, ATE1, ATP5PF, ATP8A2, B3GALNT2, BAK1, BAZ2B, BCL7A, BCOR, BEST4, BNIP3L, BPI, BUD23, C19orf12, C1QBP, C2orf80, C6orf132, CADM1, CALCOCO1, CANX, CARMIL2,
CASK, CBX1, CBX7, CCDC74A, CD300LG, CDC6, CDKL1, CENPT, CERK, CFAP206, CFAP251, CFAP410, CFAP57, CHD3, CHIC2, CHRNA7, CHST8, CIBAR1, CIPC, CITED2, CLTCL1, CLUL1, CMC1, CNTN1, CORO1C,
CR1L, CREB5, CRYM, CSRNP3, CTBP1, CTSB, CTTNBP2NL, CXCR6, CYB5R3, DCAF6, DHRS1, DIAPH1, DLG4, DNAJC18, DNAJC19, DNAJC30, DND1, DNMT1, DTD1, DYNC2I1, EBNA1BP2, EDNRA, EFCAB6, EFTUD2, EGFR,
EIF5A2, ELF2, EMC7, ENTPD6, EPB41L2, EPHA7, EPHB4, EPN2, ERC1, ERCC6L, ESR2, ESYT1, EXOC4, FA2H, FAM110C, FAM237A, FAM43A, FANCM, FARP2, FAXDC2, FCRL1, FEZ2, FHAD1, FKBP3, FKSG49,
FRAS1, GAL3ST3, GALNT10, GALNT4, GAP43, GARIN2, GARNL3, GAS2L3, GBGT1, GEM, GET1, GFRA1, GHITM, GINS4, GLYR1, GNB1, GNG4, GORASP2, GRB10, GRN, GSDMA, H2AC4, HELQ, HIBCH, HLCS,
HNRNPD, HOPX, IFFO1, IFI6, IFT46, IGFN1, IPO4, IRGC, IST1, ITGA4, ITSN1, KAT8, KAZN, KCTD15, KIAA0753, KLRK1, KRTAP4-1, L3MBTL1, LARP6, LGALS1, LMNA, LNPK, LPP, LRRC20, LRRC49,
LRRTM4, LTN1, MAEA, MAST2, MBTPS1, MCCC2, MCM2, MEGF11, MEIOC, MEIS1, METAP1D, MICAL3, MOV10L1, MPC2, MPHOSPH6, MRPL58, MRPS18C, MRPS24, MT-ND6, MTF2, MUTYH, MX2, MYBPC2, MYG1, MYO18A,
MYO1C, MYOM2, MYOM3, NAA20, NAA35, NAE1, NAPSA, NARS1, NCR2, NDUFA12, NDUFV1, NELFB, NET1, NEUROD4, NIT2, NLGN3, NLRP1, NOL8, NUAK1, NXPH1, OAS2, ODAD4, OR52K2, OSBP2, PACS1,
PAOX, PCGF1, PCNX2, PDPN, PDZD2, PDZD7, PGBD4, PHLDB1, PKM, PLK1, PLSCR3, POC1B, POLDIP3, POLR2M, POLR3B, PPARA, PPP1R12C, PPP2R2A, PRPF19, PSG4, PSG6, PTDSS2, PTH1R, PTOV1, PTPRO,
QRFPR, QTGAL, R3HDM2, RBBP6, RBM42, RCAN1, RERE, RGS22, RGS3, RHPN2, RIBC1, RNF217, RPL10A, RPL27, RPL38, RPS25, RSRC2, RTF2, RTN4R, RUVBL1, S100A11, SCMH1, SCRN1, SEC31B, SECTM1,
SEL1L3, SELENOF, SELENOP, SEPTIN11, SERPINB12, SF3B2, SGK1, SIX4, SKIDA1, SLC14A2, SLC16A13, SLC24A1, SLC25A12, SLC25A37, SLC2A6, SLC30A3, SLC7A7, SMAD9, SMARCD2, SMC1A, SMG8, SMOX, SNCAIP, SNX11, SNX27,
SORBS1, SP110, SPAST, SPATS2L, SPINK1, SPTAN1, SREBF1, STC1, STK26, STK40, STMP1, STOML2, STRN4, SULT6B1, SUZ12, SYT14, TACC2, TBC1D1, TCF7L2, TEFM, THAP11, THUMPD1, TINAG, TLN1, TM7SF2,
TM9SF3, TMC6, TMEFF2, TMEM140, TMEM14A, TMEM150C, TMEM207, TMEM236, TMEM255A, TNFRSF9, TOE1, TPM3, TRABD2A, TRAF2, TRAPPC4, TRIM15, TRIM29, TRIT1, TTC23L, TXNRD2, UBA2, UBE3D, UBQLN1, UPP2, VAMP3,
VAMP8, WDR1, WDR81, WNT5B, YPEL4, ZBTB20, ZBTB7C, ZC3H10, ZNF177, ZNF211, ZNF224, ZNF226, ZNF250, ZNF267, ZNF432, ZNF75A, ZNF773, ZNF793, ZNF8, ZNF821
